Compounds and their targets, DGIdb
Organism: Homo sapiens

NALTALIMIDE: OPRM1 (agonist; ChEMBL)
DIHYDROCODEINE BITARTRATE: OPRM1 (agonist; ChEMBL)
DIPHENOXYLATE HYDROCHLORIDE: OPRM1 (agonist; ChEMBL); AR (DTC); GMNN (DTC)
MEPTAZINOL: OPRM1 (agonist; ChEMBL); BCHE (TTD)
OLICERIDINE: OPRM1 (agonist; ChEMBL); CYP2D6 (PharmGKB)
ANILERIDINE HYDROCHLORIDE: OPRM1 (agonist; ChEMBL); OPN4 (TTD); OPRK1 (agonist; ChEMBL)
CODEINE SULFATE: OPRM1 (agonist; ChEMBL); OPRD1 (agonist; ChEMBL); OPRK1 (agonist; ChEMBL)
HYDROCODONE POLISTIREX: OPRM1 (agonist; ChEMBL); OPRD1 (agonist; ChEMBL); OPRK1 (agonist; ChEMBL)
HYDROCODONE BITARTRATE: OPRM1 (agonist; ChEMBL); OPRD1 (agonist; ChEMBL); OPRK1 (agonist; ChEMBL)
ORP-101: OPRM1 (agonist; ChEMBL); OPRK1 (inhibitor; ChEMBL)
ELUXADOLINE: OPRM1 (agonist; ChEMBL, GuideToPharmacology); OPRD1 (DTC, TTD); OPN4 (TTD)
OXYCODEGOL: OPRM1 (agonist; ChEMBL, GuideToPharmacology, TdgClinicalTrial); OPRD1 (agonist; GuideToPharmacology); OPN4 (TTD)
DEZOCINE: OPRM1 (agonist; ChEMBL, TEND, TdgClinicalTrial); OPRK1 (inhibitor; ChEMBL, TEND, TTD, TdgClinicalTrial)
DAMGO: OPRM1 (agonist; DTC, GuideToPharmacology); OPRK1 (agonist; GuideToPharmacology)
PZM21: OPRM1 (agonist; GuideToPharmacology)
EWB-3-14: OPRM1 (agonist; GuideToPharmacology)
3F-MT-45: OPRM1 (agonist; GuideToPharmacology)
2F-MT-45: OPRM1 (agonist; GuideToPharmacology)
PL017: OPRM1 (agonist; GuideToPharmacology)
ISOTONITAZENE: OPRM1 (agonist; GuideToPharmacology)
EG-1-230: OPRM1 (agonist; GuideToPharmacology)
MT-45: OPRM1 (agonist; GuideToPharmacology)
4F-MT-45: OPRM1 (agonist; GuideToPharmacology)
BRORPHINE: OPRM1 (agonist; GuideToPharmacology)
ADL5859: OPRM1 (agonist; GuideToPharmacology); OPRD1 (agonist; ChEMBL, GuideToPharmacology, TTD, TdgClinicalTrial); OPRK1 (agonist; GuideToPharmacology)
DSLET: OPRM1 (agonist; GuideToPharmacology); OPRD1 (agonist; GuideToPharmacology)
[LEU]ENKEPHALIN: OPRM1 (agonist; GuideToPharmacology); OPRD1 (agonist; GuideToPharmacology)
DYNORPHIN A-(1-8): OPRM1 (agonist; GuideToPharmacology); OPRD1 (agonist; GuideToPharmacology); OPRK1 (agonist; GuideToPharmacology)
UFP-505: OPRM1 (agonist; GuideToPharmacology); OPRD1 (inhibitor; GuideToPharmacology)
LEVORPHANOL: OPRM1 (agonist; GuideToPharmacology, TEND, TdgClinicalTrial); GRIN2C (blocker; GuideToPharmacology)
CP-866087: OPRM1 (inhibitor; ChEMBL)
GSK-1521498: OPRM1 (inhibitor; ChEMBL)
NALOXEGOL: OPRM1 (inhibitor; ChEMBL); OPN4 (TTD)
SAMIDORPHAN L-MALATE: OPRM1 (inhibitor; ChEMBL); OPRD1 (agonist; ChEMBL); OPRK1 (agonist; ChEMBL)
NALDEMEDINE: OPRM1 (inhibitor; ChEMBL, GuideToPharmacology); OPN4 (TTD); OPRD1 (inhibitor; GuideToPharmacology)
SAMIDORPHAN: OPRM1 (inhibitor; ChEMBL, GuideToPharmacology, TdgClinicalTrial); OPRD1 (inhibitor; GuideToPharmacology, TdgClinicalTrial); OPRK1 (inhibitor; GuideToPharmacology, TdgClinicalTrial)
BEVENOPRAN: OPRM1 (inhibitor; ChEMBL, TdgClinicalTrial)
AXELOPRAN: OPRM1 (inhibitor; ChEMBL, TdgClinicalTrial); OPN4 (TTD)
METHYLSAMIDORPHAN: OPRM1 (inhibitor; ChEMBL, TdgClinicalTrial); OPRD1 (TdgClinicalTrial); OPRK1 (TdgClinicalTrial)
[3H]CTOP: OPRM1 (inhibitor; GuideToPharmacology)
